Mef2a (myocyte enhancer factor 2A)
Mus musculus, DoRothEA

Confidence scale: A (highest, curated) to E (lowest, predicted from motifs or co-expression)

Confidence C, negative mode of regulation (1):
Sost

Confidence C, positive mode of regulation (102):
Afap1, Akap6, Arhgap10, Arhgap24, Arhgap42, Arhgef12, Arhgef3, Asap1, Atf3, Bcas3, Blk, Cab39, Cdc42ep3, Cdyl, Chd9, Crim1, Daam1, Dmd, Dst, Eea1, Efr3a, Erc1, Ercc1, Etl4, Fbxw11,
Fchsd2, Golim4, Hdac9, Hivep2, Hmgb1, Ipcef1, Iqschfp, Itgb1, Itpr1, Jmjd1c, Jun, Kdm4c, Klf2, Klf6, Klf9, Lhfpl2, Lmna, Lrch1, Ltbp1, Macf1, Mb, Mbnl1, Mef2c, Mef2d, Mettl8,
Msn, Myh9, Mylk, Ncoa3, Ncoa7, Nedd9, Nek6, Nek7, Nfatc2, Niban1, Nin, Numb, Palld, Pam, Peak1, Phtf2, Picalm, Pik3ap1, Plb1, Plcl2, Prdm2, Prkce, Ptk2, Qtman, Rab11fip1,
Rabgap1l, Rbpj, Rgs3, Rin2, Ripor2, Samd4, Sash1, Schip1, Sipa1l1, Slc12a8, Slc2a4, St6gal1, Stard13, Svil, Syne1, Tbl1xr1, Tcf4, Tjp2, Tnrc6b, Trio, Ust, Utrn, Uvrag, Wwtr1, Xylt1,
Zeb1, Zfp385b
